# Golgi cis cisterna

Organism: Sus scrofa
Source: Gene Ontology annotations
Aspect: cellular component
Evidence codes: IBA biological aspect of ancestor; IEA electronic annotation

The Golgi cisterna closest to the endoplasmic reticulum; the first processing compartment through which proteins pass after export from the ER.

Genes annotated directly (3):
- GOLGA2 (golgin A2): is active in, IBA
- GOLT1A (golgi transport 1A): located in, IEA
- NECAB3 (N-terminal EF-hand calcium binding protein 3): is active in, IBA | located in, IEA

Further genes annotated to more specific terms (1):
SLC30A5

Identifier: GO:0000137
Synonyms: Golgi apparatus cis cisterna
Parent terms: is a Golgi cisterna
Child terms with annotated genes: Golgi cis cisterna membrane (1)
